# TYK2 (tyrosine kinase 2)

Organism: Homo sapiens
Source: KEA3, STRING.bind library
Content: physical partners from STRING

Interacting proteins (149):
IL27RA TNF PTPN11 IFNA4 GHR IGDCC3 CRK IL22 PLCG1 IL6ST PLCG2 ERBB2 LEPR IFNA17 IL6R PDLIM7 IL12RB2 CD4 IL5RA GRID2IP ERBB3 ERBB4 IL23R PTK2 IFNAR1
IFNGR1 SOCS2 STAT6 IFNA16 OSM IL27 SHC3 PDGFRA CLCF1 INPPL1 IL9R STAT4 GRAP EPOR IL13RA2 MAP2K1 IL3RA STAT2 PTAFR IL12A BRAF HSP90AA1 STAT5B IFNB1 IL11
CSF2RB LIFR VAV1 CRLF2 GRAPL LMO4 JAKMIP1 JAK1 SHC4 IFNA2 CRKL CBLC IL21R PRLR LNX1 IL10RB JAK2 PLAUR PATJ IL6 CRLF1 MAP2K2 IL10 LRIT1 IL12RB1
IFNA7 IL22RA1 IL11RA STAT1 IL2RB IFNGR2 SOCS3 CBL IL4R STAT3 SHC1 JAK3 MPL EGFR CASK IFNAR2 IFNL2 IFNL3 FN1 STAT5A COPS5 SGK3 SOCS5 A1BG-AS1 LIF
GRAP2 PDGFRB VAV3 SOCS1 IFNA6 IL13 SHC2 CARM1 IFNA21 CSF2RA IL4 TRAP1 BIRC6 PDZD2 WASL CNTF CBLB IL23A IFNLR1 PIWIL2 CNTFR IL2RG VAV2 IL13RA1 GRB2
WAS HSP90AB1 IFNA8 PTPRQ IL26 OSMR IL10RA CTF1 IL7R IFNA10 LRIT3 IL20RB IL2RA IFNL1 IFNA14 MAGI3 CSF3R SPHK2 MAP2K5 DLG5 IL12B EBI3 IL22RA2 IL20RA
